Set: PMC2949386__F6
Species: Homo sapiens
Database: Harmonizome dataset PFOCR Pathway Figure Associations 2023
Description: Preclinical Evaluation of Novel Triphenylphosphonium Salts with Broad-Spectrum Activity (Pathway Figure Optical Character Recognition, )
Study: PMC2949386
Link: https://pfocr.wikipathways.org/figures/PMC2949386__F6.html
Set type: pathway

Genes (12):
- PXN (paxillin)
- JUN (Jun proto-oncogene, AP-1 transcription factor subunit)
- RAF1 (Raf-1 proto-oncogene, serine/threonine kinase)
- CRKL (CRK like proto-oncogene, adaptor protein)
- PTPN11 (protein tyrosine phosphatase non-receptor type 11)
- HGF (hepatocyte growth factor)
- PTK2 (protein tyrosine kinase 2)
- STAT3 (signal transducer and activator of transcription 3)
- MET (MET proto-oncogene, receptor tyrosine kinase)
- FOS (Fos proto-oncogene, AP-1 transcription factor subunit)
- GRB2 (growth factor receptor bound protein 2)
- PTGS2 (prostaglandin-endoperoxide synthase 2)
